Organism: Homo sapiens
Source: ChEA3 tissue library, heart
Content: genes co-expressed with the factor in samples of this tissue

Co-expressed genes (300):
NUP155, ZNF730, ARID2, BRIP1, HELLS, H1-3, REST, ZNF660, ZNF43, ACVR2B, WNK3, MCM8, CCDC138, TET1, ZNF85, ZNF681, ZNF708, DNA2, ZGRF1, PRKDC, LRIG3, ZNF92, CBX5, H3C12, ZNF792,
BNIP3P17, ZNF732, LAMA1, FAT3, ZNF737, SKA1, ZNF93, ZNF678, FIRRM, TPM3P9, UTP20, QSER1, GRIN2B, ZNF714, DTL, STOX1, TRIM71, TCF20, PRIM1, MCM10, RNFT2, H3C11, FANCD2, MPHOSPH9, ZSCAN12,
ATP6V0A2, RP11-598P20.3, CLCN5, NUP153, PLCH1, STIL, PRR14L, ZNF852, NUP50, CCDC77, GREB1L, ZNF608, RFWD3, TOPBP1, ZNF107, RBL1, NUP205, SUV39H2, KIAA1958, KIF18A, XRCC2, FAM234B, ADGRV1, SLX4IP, CNOT1,
H2AC21, SLC35B4, KDM6A, RAD54L2, ZNF625, RBM12, AMER3, CSE1L, CHEK1, SMARCAD1, NEMP1, KIF15, SENP1, FAM169A, POMK, GINS1, FBXO5, POU2F1, DDIAS, ZNF571, TIAM2, PTPN13, SP1, POLE, H2BC9,
ZNF254, CPAP, NDC1, RAD51AP1, CSNK2A2, ZKSCAN2, FLVCR1, FANCB, MEIS1, AGO1, SCML2, CCNJ, ZNF850, CAPN13, ZNF280C, STRBP, RP11-255H23.2, NR6A1, SLC16A9, ZNF195, ZBTB39, TLK2, POLD3, MASTL, ZNF551,
USP51, RFX3, ANAPC1, NUP160, LIFR, ZNF35, CIT, LGR4, ZNF214, MSH6, BMPER, ZNF644, RP11-777F6.3, FAM89A, PELI2, TBL1Y, PRTG, FGD6, RBBP8, WDHD1, EXO1, PROKR1, EZH2, ZBTB34, MEX3C,
ZNF280B, LRP6, NETO1, ZDBF2, ZNF519, E2F5, RP11-175P13.3, SETD2, CDC7, GSTCD, MSH2, KIF24, MAK, ZNF207, EBLN2, PPAT, ZNF134, LIN54, URB2, HASPIN, C5, RFC3, ZNF695, PROM1, WDR35,
RP11-746P2.3, ZNF286A, INTS2, EIF4B, ZNF138, ZIK1, ZNF473, PSMD10P1, BAZ1B, SELENOI, DENND11, MINAR1, H2AC16, SRP72P2, HAUS6, ZSCAN25, DICER1, CECR2, ZNF557, FUBP1, DEPDC1B, SKIL, PALS2, CCDC150, SYT10,
RFC5, FZD5, WAPL, BNIP3P10, MDN1, MID1, PLPPR5, RPS3AP34, ESCO2, BLM, CTD-2561J22.2, C4orf46, ZNF141, BAG4, DDX52, CHD8, CIP2A, NCAPG, TET3, ZNF121, SLC25A39P1, SMAD2, HACD3, IPO5, SGPL1,
XRCC5, KIT, SLC60A2, KIF23, ZSCAN29, ZNF451, CENPC, SLC5A3, DDX18, WDR76, PRDM1, CTTNBP2, ZRANB3, SALL1, STXBP5L, BRCA2, MTF2, ZMYM1, KIF4A, MIS18BP1, TOX3, DYNC2H1, ZNF430, DNAJB7, PABPC1P1,
RP11-420K14.6, MMS22L, ZNF623, ZMYM4, NOL9, TNKS, CDC6, BRAP, ZNF543, ALMS1, ZSWIM6, PCDH7, CPSF3, FANCI, NIPBL, H2BC12, TRIM36, ARHGAP19, CYB5D1, RRM2, ARHGAP32, JADE3, TACR3, ASPM, MEIOC,
GEN1, ANGEL2, TRIM33, ZNF627, TJP1, ICE2, CEP72, TTI1, SFPQ, EXPH5, P3H2, PSTPIP2, ZNF268, PHACTR2P1, RPL7AP65, FZD3, KLHL23, CKAP5, NRIP1, ERCC6L2, CCKBR, ZNF460, SMC3, BRI3BPP1, SALL4

Transcription factor: ZNF124 (zinc finger protein 124)
